response to cold (GO:0009409)
Homo sapiens, miEAA, GO Annotations indirect mature

microRNAs (314):
hsa-miR-4478, hsa-miR-185-3p, hsa-let-7b-5p, hsa-miR-6840-3p, hsa-miR-548a-5p, hsa-miR-139-3p, hsa-miR-548am-3p, hsa-miR-500b-5p, hsa-miR-6127, hsa-miR-548as-5p, hsa-miR-6798-3p, hsa-miR-876-5p, hsa-miR-1226-3p, hsa-miR-548ad-5p, hsa-miR-6778-5p, hsa-miR-6747-3p, hsa-miR-656-3p, hsa-miR-7162-3p, hsa-miR-10a-5p, hsa-miR-377-5p, hsa-miR-1-3p, hsa-miR-5688, hsa-miR-6134, hsa-miR-5189-5p, hsa-miR-548b-5p,
hsa-miR-141-5p, hsa-miR-6753-5p, hsa-miR-6873-5p, hsa-miR-1910-3p, hsa-miR-30c-5p, hsa-miR-6780b-5p, hsa-miR-7-2-3p, hsa-miR-7160-5p, hsa-miR-548x-3p, hsa-miR-1224-3p, hsa-miR-455-3p, hsa-miR-4489, hsa-miR-4503, hsa-miR-4439, hsa-miR-196a-3p, hsa-miR-4684-5p, hsa-miR-190a-3p, hsa-miR-4723-3p, hsa-miR-939-3p, hsa-miR-4728-5p, hsa-miR-3136-5p, hsa-miR-4505, hsa-miR-107, hsa-miR-4513, hsa-miR-133a-3p,
hsa-miR-378a-3p, hsa-miR-548k, hsa-miR-374b-5p, hsa-miR-4798-5p, hsa-miR-6841-3p, hsa-miR-508-5p, hsa-miR-1323, hsa-miR-6857-3p, hsa-miR-199a-5p, hsa-miR-6780a-5p, hsa-miR-6832-5p, hsa-miR-6505-5p, hsa-miR-510-5p, hsa-miR-3183, hsa-miR-6872-5p, hsa-miR-3125, hsa-miR-6792-3p, hsa-miR-1278, hsa-miR-548j-5p, hsa-miR-548bb-5p, hsa-miR-6799-5p, hsa-miR-6859-5p, hsa-miR-1234-3p, hsa-miR-548at-5p, hsa-miR-4433a-3p,
hsa-miR-6884-5p, hsa-miR-342-5p, hsa-miR-30a-5p, hsa-miR-214-3p, hsa-miR-215-5p, hsa-miR-548ae-3p, hsa-miR-1233-5p, hsa-miR-6894-5p, hsa-miR-139-5p, hsa-miR-600, hsa-miR-7703, hsa-miR-6133, hsa-miR-4747-5p, hsa-miR-25-3p, hsa-miR-2115-3p, hsa-miR-1273h-5p, hsa-miR-650, hsa-miR-665, hsa-miR-7-1-3p, hsa-miR-627-3p, hsa-miR-331-3p, hsa-miR-7154-3p, hsa-miR-6883-5p, hsa-miR-550a-3p, hsa-miR-4252,
hsa-miR-124-3p, hsa-miR-19a-3p, hsa-miR-4677-3p, hsa-miR-219a-2-3p, hsa-miR-210-5p, hsa-miR-186-5p, hsa-miR-5003-5p, hsa-miR-421, hsa-miR-130b-3p, hsa-miR-4703-3p, hsa-miR-4283, hsa-miR-548ak, hsa-miR-548j-3p, hsa-miR-4328, hsa-miR-4732-5p, hsa-miR-5692c, hsa-miR-6511a-5p, hsa-miR-4668-5p, hsa-miR-559, hsa-miR-548o-5p, hsa-miR-548l, hsa-miR-4722-3p, hsa-miR-425-5p, hsa-miR-4679, hsa-miR-148a-3p,
hsa-miR-3674, hsa-miR-548w, hsa-miR-375-3p, hsa-miR-8054, hsa-miR-762, hsa-miR-5692b, hsa-miR-369-3p, hsa-miR-4251, hsa-miR-15a-5p, hsa-miR-501-5p, hsa-miR-4793-3p, hsa-miR-1260a, hsa-miR-4695-5p, hsa-miR-19b-3p, hsa-miR-1249-5p, hsa-miR-4784, hsa-miR-4724-5p, hsa-miR-183-5p, hsa-miR-548am-5p, hsa-miR-1297, hsa-miR-1915-5p, hsa-miR-224-5p, hsa-miR-6720-5p, hsa-miR-5003-3p, hsa-miR-200c-5p,
hsa-miR-760, hsa-miR-335-3p, hsa-miR-5196-5p, hsa-miR-8088, hsa-miR-192-5p, hsa-miR-140-3p, hsa-miR-3150b-3p, hsa-miR-539-5p, hsa-miR-6811-3p, hsa-miR-362-5p, hsa-miR-548ae-5p, hsa-miR-3167, hsa-miR-6860, hsa-miR-6855-3p, hsa-miR-6727-3p, hsa-miR-4768-3p, hsa-miR-222-3p, hsa-miR-214-5p, hsa-miR-5001-5p, hsa-miR-7107-5p, hsa-miR-3909, hsa-miR-6769b-3p, hsa-miR-3614-5p, hsa-miR-1277-5p, hsa-miR-495-3p,
hsa-miR-7854-3p, hsa-miR-3187-5p, hsa-miR-6827-3p, hsa-miR-744-5p, hsa-miR-5004-5p, hsa-miR-6771-3p, hsa-miR-148b-3p, hsa-miR-4725-3p, hsa-miR-3937, hsa-miR-3689b-3p, hsa-miR-3118, hsa-miR-3664-3p, hsa-miR-3692-3p, hsa-miR-7977, hsa-miR-6512-3p, hsa-miR-548ap-5p, hsa-miR-4779, hsa-miR-125b-5p, hsa-miR-548aj-3p, hsa-miR-6514-3p, hsa-miR-6516-5p, hsa-miR-6845-3p, hsa-miR-6086, hsa-miR-5011-5p, hsa-miR-582-5p,
hsa-miR-34c-5p, hsa-miR-6758-5p, hsa-miR-3689a-3p, hsa-miR-92a-2-5p, hsa-miR-512-5p, hsa-miR-548aq-3p, hsa-miR-548av-5p, hsa-miR-4711-5p, hsa-miR-765, hsa-miR-410-3p, hsa-miR-1244, hsa-miR-5590-5p, hsa-miR-3133, hsa-miR-6797-5p, hsa-miR-4749-3p, hsa-miR-152-3p, hsa-miR-6130, hsa-miR-498-5p, hsa-miR-6513-3p, hsa-miR-548y, hsa-miR-1827, hsa-miR-4537, hsa-miR-2467-3p, hsa-miR-335-5p, hsa-miR-3689c,
hsa-miR-484, hsa-miR-3151-5p, hsa-miR-499b-5p, hsa-miR-6129, hsa-miR-877-3p, hsa-miR-6794-3p, hsa-miR-4691-5p, hsa-miR-3929, hsa-miR-30d-5p, hsa-miR-374a-5p, hsa-miR-6792-5p, hsa-miR-548ah-3p, hsa-miR-612, hsa-miR-6783-5p, hsa-miR-26a-5p, hsa-miR-1911-3p, hsa-miR-1260b, hsa-miR-3162-3p, hsa-miR-6852-3p, hsa-miR-4271, hsa-miR-766-3p, hsa-miR-548aq-5p, hsa-miR-16-5p, hsa-miR-324-3p, hsa-miR-6856-5p,
hsa-miR-4510, hsa-miR-4739, hsa-miR-5787, hsa-miR-5690, hsa-miR-6749-3p, hsa-miR-4498, hsa-miR-6500-3p, hsa-miR-361-5p, hsa-miR-548i, hsa-miR-6515-5p, hsa-miR-26b-5p, hsa-miR-134-5p, hsa-miR-6779-5p, hsa-miR-30b-3p, hsa-miR-204-5p, hsa-miR-371a-5p, hsa-miR-889-3p, hsa-miR-6826-3p, hsa-miR-1178-5p, hsa-miR-548d-5p, hsa-miR-1321, hsa-miR-4756-5p, hsa-miR-548c-5p, hsa-miR-1285-3p, hsa-miR-4492,
hsa-miR-101-3p, hsa-miR-6756-3p, hsa-miR-17-5p, hsa-miR-6849-3p, hsa-miR-7111-3p, hsa-miR-6499-3p, hsa-miR-30e-5p, hsa-miR-3127-3p, hsa-miR-6760-3p, hsa-miR-23a-3p, hsa-miR-6785-5p, hsa-miR-548ay-5p, hsa-miR-661, hsa-miR-185-5p, hsa-miR-6847-5p, hsa-miR-3916, hsa-miR-5193, hsa-miR-340-3p, hsa-miR-197-3p, hsa-miR-3943, hsa-miR-7106-5p, hsa-miR-374a-3p, hsa-miR-485-5p, hsa-miR-660-3p, hsa-miR-3612,
hsa-miR-548au-5p, hsa-miR-24-3p, hsa-miR-106b-3p, hsa-miR-502-5p, hsa-miR-497-3p, hsa-miR-4257, hsa-miR-149-3p, hsa-miR-6755-3p, hsa-miR-324-5p, hsa-miR-548ab, hsa-miR-548h-5p, hsa-miR-6516-3p, hsa-miR-4465, hsa-miR-548ar-5p
